# Aminoglycan Catabolic Process (GO:0006026)

Organism: Homo sapiens
Source: Enrichr library GO Biological Process 2026
Set type: genes annotated to a Gene Ontology biological process
Resource: http://www.geneontology.org/

Genes (12):
- CHI3L2 (chitinase 3 like 2)
- CHIA (chitinase acidic)
- GUSB (glucuronidase beta)
- GNS (glucosamine (N-acetyl)-6-sulfatase)
- OVGP1 (oviductal glycoprotein 1)
- SGSH (N-sulfoglucosamine sulfohydrolase)
- CTBS (chitobiase)
- IDS (iduronate 2-sulfatase)
- HYAL4 (hyaluronidase 4)
- CHIT1 (chitinase 1)
- HYAL2 (hyaluronidase 2)
- CHI3L1 (chitinase 3 like 1)
